Regulator: mmu-miR-34b-5p
Species: Mus musculus
Database: RegNetwork

Targets (588):
Kcnk3, Tgm1, Gfm2, Ap2s1, Dixdc1, Dnmbp, Ankrd52, Axl, Arid1a, Adgrg2, Hspb6, Htr2c, Rock1, Lsm11, Zmym4, Tmem109, Foxj2, Nwd2, Tspyl1, Chmp7, Gpr22, Fam76a, Celf2, Dgkz, Rnf41,
Mcfd2, Eea1, Rdh11, Pcdh17, Cuedc1, Taok1, Fxyd7, Neurod2, Clcn3, Zfp281, Tafa3, Dym, Cops4, Arhgap36, Il2rg, Slc38a5, Pir, Atp6v1f, Bzw2, Bcl11b, Serpine1, Vps4a, Arih1, Pcnx3, Dmrtc1b,
Frmd4a, Lzts3, Pyroxd2, Ocrl, Gabra3, Bcl6, Ank2, Sap130, Irf2bp1, Arhgap1, Rai2, Ott, Rab21, Etl4, Ucn2, Ret, Atxn7, Ptprm, Tmem134, Ythdf2, Stk38l, Aph1a, Lgr4, Stk11ip, Edn2,
Tbc1d25, Mfsd2a, Septin3, Cacnb3, Nme6, Fbxo10, Uhrf2, Tpd52, Elmod1, Neto1, Tgfb3, Nrxn2, Niban1, Vegfb, Serpinf2, Kcnh2, Tgif2, Phf6, Gas1, Ndst1, Ddx39b, Bckdk, Ptpn4, Nsun7, Galk2,
Hk1, Slc2a13, Cd79a, Notch1, Gdap1l1, Ppt2, Purg, Capn6, Tob2, Ctnnd2, Hnrnpul2, Snx4, Ei24, Vegfa, Cdk7, Ppp2r3a, Pou3f3, Calca, Acaa2, Snx15, Dpp3, Jmjd1c, Abr, Prkd1, Prickle1,
Ppp1cc, Zfp644, Shkbp1, Dnm1l, Cep15, E2f3, Zc3h7b, Acbd3, Maz, Usp31, Thumpd1, 2410018L13Rik, Sgf29, Chl1, Col4a6, Sox6, Kcne5, Parm1, Ppp1r14d, Rtf1, Foxp2, Hexa, Tcf12, Vamp2, 1700123O20Rik,
Naa50, Gpr158, Coro1c, Hdac6, Fbxo41, Tmem164, Notch2, Aox1, D630008O14Rik, Coro1b, Scn2b, Atg9a, Ctdsp2, Cntnap2, Plekhg3, Igfbp3, Nsd1, Ddb1, Sema4c, Baz2a, Rpp30, Zfp207, Ahcyl2, Igsf9, Nars1,
Fat3, Jag1, Scn1a, Pgm2, 5730455P16Rik, Ptbp3, Otx1, Lman2l, Eomes, Csnk1g1, Camsap1, Relch, Nfe2l1, Mgat4a, Lonrf3, Lamp2, Cycs, Ago4, Ctnna3, Map2k1, Prkacb, Kcnh1, Scml2, Hells, Pigb,
Cep63, Rnpepl1, Creg2, Rnf44, Dcaf7, Cpeb3, Slc27a4, St6galnac5, Srrm2, Tmem176a, Tsen54, Prom1, Pgap4, Tfrc, Fut9, Kcnd3, Rims2, Rab43, Atxn7l3, Sema4b, Pkp4, Metap1, Tmcc3, Slc35g2, Cntn2,
Snx7, Efnb1, Asic2, Nudt13, Ralgds, Dmwd, Itsn1, Nppa, Gsg1l, Daam1, Rnft2, Ptpn1, Ubp1, Treml2, Aplp1, Rcan3, Numbl, Mpp2, Fut8, Plod1, Sidt1, Uba2, Slc30a3, Zfp512, Fubp1,
Synj1, Ubr5, B3gat3, Dbc1, Gigyf1, Snx12, Acsl1, Taf5, Slc12a2, Csnk1g3, Rarg, Elmo1, Magi2, Cops7b, Adam22, Dok2, Palm3, Bax, Scmh1, Lef1, Adm, Tmem231, Hycc2, Myh9, Mtus1,
Ptpn12, Acsl4, Zc3h4, Kitl, Tanc2, Crhr1, Cacna1e, Pnoc, Slc4a3, Rras, Rtn4rl1, Mtcp1, Sema4f, Eml5, Grem2, Edf1, Rragc, Calcr, Lrrc56, Vat1, Nrdc, Ralgps2, Speer4d, B4galt2, Asxl2,
Omg, Ptms, Phf19, Cers6, Celsr3, Aqp8, Celf3, Pacs1, Tle4, Atp6ap2, Wwox, C1ql3, Wscd2, Cdc25a, Immt, Slc4a7, E2f5, Zer1, Onecut2, Ldha, Gnal, Zcchc7, Add2, Flot2, F2rl2,
Pdgfra, Foxp1, Aldoa, Sdhc, Tmed8, Sgsm2, Slc8a1, Dmbx1, Wnt1, Ktn1, Ell2, Togaram1, Raly, Abcc5, Skp1, Mta2, Hcn3, Msmo1, Arhgap26, Fam114a2, Tbp, Pea15a, Ppfia1, Nsd3, Tymp,
Myo1c, Hook3, Atp13a1, Gpc6, Mecp2, Agtr1a, Mras, Usp24, Stc1, Pip4p1, Arl15, Hnf4a, Stk35, Arhgef40, Umod, Tfdp2, Prrg3, C1qtnf7, Clock, Zfp553, Crebrf, Lrrc28, Usp37, Susd4, Wasf1,
Inhbb, Casp2, Zbtb39, Mycn, Akna, Mpp3, Cavin3, Ccnd1, Mideas, Nampt, Zdhhc16, Zmym2, Peg10, Ppp2r5a, Ankrd29, Sar1a, Asb1, Psd4, Dmrtc1a, Brpf3, Slc44a2, Inpp5k, Golph3l, Snw1, Dcp1a,
BC032203, Klhl28, Cntnap1, Ankrd49, Ctnnd1, Grk6, Mtmr4, Mbd2, Kcna1, Nfatc3, Nav3, Tmem150b, Erc1, Slc6a17, Cxcl17, Rbm25, Zfp36, Rad54l2, Pkia, Lgi1, Ttc19, Fndc3b, Erich3, Ppp1r10, Gpr85,
Fbxo9, Cplx2, Snx30, Lman1, Slco3a1, Zfp704, Ccdc50, Fbxo4, Cnot4, Sox12, Atg4b, Actr1a, Camta1, Ergic1, Vegfd, Jakmip1, Spcs2, Cga, Pcm1, Strn3, Rab3c, Nav1, Hmx3, Chmp5, Gnaq,
Plcb1, Ric8b, 2510009E07Rik, Rnase2a, Tmem255a, Limd2, Rnf152, Gnas, Tm9sf3, Nectin1, Anp32a, Ifi203, Sbk1, Abtb3, Mll2, Cdkal1, Gmfb, Abcf3, Irs4, Rxrg, Rell2, Fgd6, Evi5l, Tbc1d30, Zyx,
Ndrg1, Ccne2, Gltp, Pip4p2, Tbl1xr1, Osgin2, Myrip, Fkbp1b, Amer1, Fndc8, Uimc1, Stx17, Ormdl3, Srgap3, Dpysl4, Sgpp1, Col12a1, Ppp1r16b, Ppargc1b, Akap6, Oxsr1, Exosc8, Speg, Pcdh20, Fcgr2b,
Gtpbp1, Vcl, Sidt2, Mllt3, Syt4, Fbxo30, Jade2, Satb2, Mad2l1, Nceh1, Reln, Srpra, Foxn2, Rnf4, Gm15127, Sfmbt2, Igf2bp1, Ca7, Dcx, Grk2, Stac2, Spr, Map3k3, Rps6ka4, Arid4b,
Map1a, Rap1gds1, Pitpnc1, Ppp1r11, Hsd17b8, Zfp282, Rbm8a, Dync1li1, Tmem40, Nrn1, Dennd2d, Anp32b, Acyp2, Grin2b, Plaat1, Tmem184b, Yy1, Pafah1b2, Zfhx4, N28178, Usf1, Ppp4r2, Muc1, Aff4, Agap2,
Rfx3, Tnrc6b, Galnt7, Met, Podxl, Ddx17, Sorbs2, Loxl3, Pde4dip, Ank3, Nrip3, Svop, Atmin, Arhgef10l, Cep152, Pam, Foxg1, Ptpn2, Rgs17, Prss50, Itch, Zdhhc17, Ahsa2, Prpf40a, Bcl2,
Slc25a27, Zcchc17, Csf1r, Gmnc, Edil3, Mex3c, Cracdl, Adipor2, Arid4a, Esrra, Syt1, Zfp593, Grm7
